# PER2 (period circadian regulator 2)

Organism: Homo sapiens
Source: TFLink, small-scale evidence

Targets (2):
- SNAI2 (snail family transcriptional repressor 2): inferred by curator [TRRUST]; PMID 29087512, 23836662
- TWIST1 (twist family bHLH transcription factor 1): inferred by curator [TRRUST]; PMID 29087512, 23836662
